Compound: DuP 697
Species: Homo sapiens
Database: Probes & Drugs

Targets (13):
- CYP3A4 (cytochrome P450 family 3 subfamily A member 4): biochemical pActivity 4.7
- PTGS1 (prostaglandin-endoperoxide synthase 1): biochemical pActivity 6.0; cellular pActivity 6.72
- CYP1A2 (cytochrome P450 family 1 subfamily A member 2): biochemical pActivity 6.4
- CYP2C9 (cytochrome P450 family 2 subfamily C member 9): biochemical pActivity 6.1
- TSHR (thyroid stimulating hormone receptor): biochemical pActivity 4.8
- LEF: biochemical pActivity 4.6
- HPGD (15-hydroxyprostaglandin dehydrogenase): biochemical pActivity 4.45
- HSD17B10 (hydroxysteroid 17-beta dehydrogenase 10): biochemical pActivity 4.4
- MT-CO1 (mitochondrially encoded cytochrome c oxidase I): biochemical pActivity 5.87
- MT-CO2 (mitochondrially encoded cytochrome c oxidase II): biochemical pActivity 7.68
- PTGS2 (prostaglandin-endoperoxide synthase 2): biochemical pActivity 7.5; cellular pActivity 8.3
- CYP2C19 (cytochrome P450 family 2 subfamily C member 19): biochemical pActivity 5.3
- KDM4E (lysine demethylase 4E): biochemical pActivity 4.5
